Relations of Homo sapiens OR7A10 in curated interaction databases, through Pathway Commons

OR7A10 interacts with RNF123 (BioGRID) [PMID 29676528]; SDHA (IntAct/BioGRID) [PMID 30021884].